# POLR2C

Organism: Homo sapiens
Source: miEAA, miRTarBase mature

microRNAs (5):
hsa-let-7b-5p hsa-miR-155-5p hsa-miR-193b-3p hsa-miR-30a-5p hsa-miR-324-3p
